# MAPK7 (mitogen-activated protein kinase 7)

Organism: Homo sapiens
Source: KEA3, STRING library
Content: functional partners from STRING

Associated proteins (2290):
A1BG, A1BG-AS1, ABCC5, ABL1, ABL2, ABR, ABTB1, ACAP1, ACAP2, ACAP3, ACAT1, ACAT2, ACTA1, ACTA2, ACTB, ACTC1, ACTG1, ACTG2, ACTN1, ACTN2, ACTN3, ACTN4, ACTR1B, ACVR1, ACVR1B,
ACVR1C, ACVR2A, ACVR2B, ACVRL1, ADAP1, ADAP2, ADAR, ADCY1, ADCY10, ADCY2, ADCY3, ADCY4, ADCY5, ADCY6, ADCY7, ADCY8, ADCY9, ADGB, ADORA2B, AEBP2, AFF4, AFG2A, AFG2B, AGAP1, AGAP10P,
AGAP14P, AGAP2, AGAP3, AGAP4, AGAP5, AGAP6, AGFG1, AGFG2, AGT, AHI1, AICDA, AJUBA, AKAP1, AKAP10, AKAP13, AKAP5, AKAP6, AKAP7, AKAP9, AKT1, AKT2, AKT3, ALAS1, ALAS2, ALB,
ALDH18A1, ALDH7A1, ALK, ALKAL1, ALKAL2, AMBRA1, AMHR2, AMPD1, AMPD2, AMPD3, AMPH, ANK1, ANK2, ANK3, ANKAR, ANKDD1A, ANKDD1B, ANKEF1, ANKFY1, ANKHD1, ANKK1, ANKLE1, ANKMY2, ANKRA2, ANKRD1,
ANKRD10, ANKRD16, ANKRD17, ANKRD18A, ANKRD18B, ANKRD2, ANKRD20A1, ANKRD20A2P, ANKRD20A3P, ANKRD20A4P, ANKRD22, ANKRD23, ANKRD24, ANKRD26, ANKRD27, ANKRD28, ANKRD29, ANKRD30A, ANKRD30B, ANKRD30BL, ANKRD35, ANKRD36, ANKRD36B, ANKRD36C, ANKRD37,
ANKRD39, ANKRD42, ANKRD44, ANKRD45, ANKRD46, ANKRD49, ANKRD50, ANKRD52, ANKRD53, ANKRD54, ANKRD55, ANKRD6, ANKRD60, ANKRD61, ANKRD62, ANKRD63, ANKRD65, ANKRD66, ANKRD7, ANKRD9, ANKS1A, ANKS1B, ANKS3, ANKS4B, ANKS6,
ANXA5, AOX1, AP1S1, APEX1, APOE, APP, APPL1, APPL2, AQP1, AQP10, AQP3, AQP7, AQP9, AR, ARAF, ARAP1, ARAP2, ARAP3, AREL1, ARF1, ARF3, ARF4, ARF5, ARF6, ARFGAP1,
ARFGAP2, ARFGAP3, ARHGAP12, ARHGAP15, ARHGAP19, ARHGAP27, ARHGAP29, ARHGAP33, ARHGAP35, ARHGAP45, ARHGAP9, ARHGDIA, ARHGEF25, ARHGEF28, ARHGEF3, ARID4A, ARID4B, ARID5A, ARL1, ARL10, ARL11, ARL13B, ARL14, ARL15, ARL16,
ARL17A, ARL17B, ARL3, ARL4A, ARL4C, ARL4D, ARL5A, ARL5B, ARL5C, ARL6, ARL8A, ARL8B, ARL9, ARPC3, ARPC4, ARRB1, ARRB2, ARTN, ASAP1, ASAP2, ASAP3, ASB1, ASB10, ASB11, ASB12,
ASB13, ASB14, ASB15, ASB16, ASB18, ASB2, ASB3, ASB4, ASB5, ASB6, ASB7, ASB8, ASB9, ASCC1, ASH2L, ASPM, ASZ1, ATAD1, ATAD2B, ATF1, ATF2, ATF3, ATF4, ATF7, ATM,
ATN1, ATP13A1, ATP1A4, ATP2A1, ATP2A2, ATP2A3, ATP2B1, ATP2B2, ATP2B3, ATP2B4, ATP2C1, ATP2C2, ATP5F1A, ATP5PB, ATP6V1A, ATP7A, ATR, AUH, AXIN1, AXL, B9D1, BAG3, BAG6, BARD1, BATF,
BATF2, BATF3, BBS10, BCAR1, BCKDK, BCL2L1, BCL2L11, BCL2L2, BCL3, BCL6, BCR, BDNF, BFAR, BIN1, BIN2, BIN3, BIRC2, BIRC6, BLK, BLNK, BMP2, BMP4, BMP6, BMPR1A, BMPR1B,
BMPR2, BMX, BNIP3, BOLA2, BOLA2B, BOLL, BPTF, BRAF, BRD2, BRD3, BRD4, BRDT, BRPF3, BRSK1, BRSK2, BTF3, BTK, BUB1B-PAK6, BYSL, C10orf67, C1QTNF9, CA4, CABIN1, CABP1, CABP2,
CABP4, CACNA1C, CACNA2D3, CALB2, CALHM2, CALM1, CALM2, CALM3, CALML3, CALU, CAMK1, CAMK1D, CAMK1G, CAMK2A, CAMK2B, CAMK2D, CAMK2G, CAMK2N2, CAMK4, CAMKK1, CAMKK2, CAMKV, CAPN1, CAPN10, CAPN11,
CAPN12, CAPN13, CAPN14, CAPN15, CAPN2, CAPN3, CAPN5, CAPN6, CAPN7, CAPN8, CAPN9, CAPNS1, CAPRIN1, CAPS, CAPS2, CAPSL, CARD16, CARD17P, CARD18, CARD8, CASK, CASKIN1, CASKIN2, CASP1, CASP10,
CASP14, CASP16P, CASP2, CASP3, CASP4, CASP5, CASP6, CASP7, CASP8, CASP9, CAT, CAV1, CAV3, CBX1, CCDC120, CCDC144A, CCDC34, CCDC85A, CCDC85B, CCDC85C, CCL2, CCM2, CCM2L, CCN2, CCNA2,
CCNB1, CCNB2, CCNC, CCND1, CCND2, CCNE1, CCNE2, CCNG1, CCT2, CCT3, CCT4, CCT5, CCT6A, CCT6B, CCT7, CD44, CD68, CD8A, CDC14A, CDC14B, CDC20, CDC20B, CDC25A, CDC25B, CDC25C,
CDC27, CDC34, CDC37, CDC37L1, CDC42, CDC42BPA, CDC42BPB, CDC42BPG, CDC45, CDC5L, CDC7, CDH1, CDH2, CDH5, CDK1, CDK12, CDK13, CDK14, CDK15, CDK16, CDK17, CDK18, CDK2, CDK20, CDK3,
CDK4, CDK6, CDK7, CDK9, CDKN1A, CDKN1B, CDKN2A, CDKN2B, CDKN2C, CDKN2D, CDKN3, CDYL, CDYL2, CEBPA, CEBPB, CFAP52, CFL1, CFL2, CFLAR, CHEK1, CHEK2, CHKA, CHN1, CHN2, CHP1,
CHP2, CHUK, CIB1, CIB3, CIB4, CIC, CILK1, CIP2A, CIRBP, CIT, CLHC1, CLK1, CLK2, CLK3, CLK4, CLTC, CLTCL1, CLU, CNBD2, CNN1, CNN3, CNPPD1, COPS3, COX5B, COXFA4,
CPLANE2, CPT1A, CPT1B, CREB1, CREB5, CREBBP, CRK, CRKL, CRY1, CRY2, CRYAB, CS, CSK, CSNK1A1L, CSNK1D, CSNK1G2, CSNK2A1, CSNK2A2, CSNK2A3, CST8, CSTF2, CSTF2T, CTNNB1, CTTN, CTTNBP2,
CUL3, CUX1, CUX2, CX3CL1, CXCL8, CXCR3, CXCR4, CYB5A, CYB5B, CYB5D1, CYB5R1, CYB5R2, CYB5R3, CYB5R4, CYB5R5, CYBB, CYCS, CYP24A1, CYP51A1, CYTH3, DAAM1, DAAM2, DAD1, DAPK1, DAPK2,
DAPK3, DAZL, DCAF11, DCC, DCLK1, DCLK2, DCLK3, DCTN2, DDB2, DDIAS, DDIT3, DDX5, DDX6, DDX60, DDX60L, DECR1, DEPTOR, DES, DGKQ, DHX15, DICER1, DIRAS1, DIRAS2, DIRAS3, DIS3,
DIS3L, DIS3L2, DLG1, DMC1, DMPK, DNAJA3, DNAJC10, DNAJC24, DNAJC27, DNAJC6, DNMT3A, DOCK1, DPYD, DPYSL2, DRC11, DRC11L, DROSHA, DSC1, DSG1, DSPP, DSTYK, DUOX1, DUOX2, DUSP1, DUSP10,
DUSP12, DUSP13B, DUSP14, DUSP15, DUSP16, DUSP18, DUSP19, DUSP2, DUSP21, DUSP22, DUSP23, DUSP26, DUSP28, DUSP29, DUSP3, DUSP4, DUSP5, DUSP6, DUSP7, DUSP8, DUSP9, DVL1, DVL2, DVL3, DYNC1H1,
DYRK1A, DYRK1B, DYRK2, DYRK3, DYRK4, E2F3, E4F1, ECHDC1, ECHDC2, ECHS1, ECI1, ECI2, ECPAS, EDN1, EEF1A1, EEF1A2, EEF1B2, EEF1G, EEF2, EEPD1, EFHB, EFL1, EFNA3, EFNB1, EFNB2,
EFNB3, EFTUD2, EGF, EGFL7, EGFR, EGLN3, EGR1, EGR2, EGR3, EHBP1, EHBP1L1, EHD4, EHHADH, EIF2AK3, EIF2AK4, EIF4B, EIF4E, EIF4EBP1, EIF4EBP2, EIF4H, ELK1, ELK3, ELK4, ENDOG, ENPEP,
ENY2, EOMES, EP300, EPHA1, EPHA10, EPHA2, EPHA3, EPHA4, EPHA5, EPHA6, EPHA7, EPHA8, EPHB1, EPHB2, EPHB3, EPHB4, EPHB6, EPHX2, EPM2A, EPRS1, ERAS, ERBB2, ERBB3, ERBB4, ERCC4,
ERF, ERG, ERN1, ERN2, ESPL1, ESPN, ESPNL, ESR1, ESS2, ETS1, ETS2, ETV1, ETV2, ETV3, ETV3L, ETV4, ETV5, EZH2, EZR, F10, FA2H, FANCM, FANK1, FARSB, FASLG,
FBLIM1, FBXO42, FCER1G, FCGRT, FCHO1, FCHO2, FDFT1, FEM1A, FEM1B, FEM1C, FEN1, FER, FES, FEV, FGD1, FGF13, FGF2, FGFR1, FGR, FHDC1, FHL1, FHL2, FHL3, FHL5, FIGN,
FIGNL1, FIZ1, FLI1, FMN1, FMN2, FMNL1, FMR1, FN1, FNDC1, FNTB, FOS, FOSB, FOSL1, FOSL2, FOXO1, FOXO3, FRK, FRMD4A, FRMD4B, FRMPD2, FRS2, FSCN1, FSD1L, FYN, FZD9,
FZR1, G3BP1, G3BP2, GAB1, GABPA, GABPB1, GABPB2, GADD45A, GAK, GANAB, GAPDH, GAPDHS, GAPVD1, GARNL3, GARS1, GAS2L3, GAS7, GATA1, GATA2, GATA4, GATA6, GCAT, GDI1, GDI2, GDNF,
GEM, GFM1, GFPT1, GFPT2, GFRA1, GFRA2, GFRA3, GFRA4, GGA3, GINS2, GIT1, GIT2, GJA1, GJD2, GLI1, GLI2, GLI3, GLI4, GLIS2, GLRX3, GLRX5, GMIP, GNA11, GNA12, GNA13,
GNA14, GNA15, GNAI1, GNAI2, GNAI3, GNAL, GNAO1, GNAQ, GNAS, GNAT1, GNAT2, GNAT3, GNAZ, GNB1, GNB2, GNB3, GNB4, GNB5, GNRHR, GPD1, GPD1L, GPN2, GPSM3, GPX4, GRAP,
GRB2, GRID2IP, GRIN1, GRIN2B, GSK3A, GSK3B, GSPT1, GSPT2, GSR, GTF2A2, GUCY1A1, GUCY1A2, GUCY1B1, GUCY2C, GUCY2D, GUCY2F, GYS1, H3-7, HACE1, HADHA, HADHB, HAL, HCK, HCLS1, HDAC1,
HDAC10, HDAC2, HDAC3, HDAC4, HDAC5, HDAC6, HDAC7, HDAC9, HDLBP, HECTD1, HECTD2, HECTD3, HECW1, HECW2, HELZ2, HERC3, HERC4, HERC5, HERC6, HGF, HIBCH, HIC2, HIF1A, HIPK1, HIPK2,
HIPK3, HMGA2, HMGCR, HMOX1, HNF4A, HNF4G, HNRNPA0, HNRNPA1, HNRNPA1L2, HNRNPA2B1, HNRNPA3, HNRNPAB, HNRNPC, HNRNPCL1, HNRNPCL2, HNRNPD, HNRNPDL, HNRNPM, HPGDS, HRAS, HS2ST1, HSF1, HSF2, HSF4, HSF5,
HSFX1, HSFX2, HSP90AA1, HSP90AB1, HSP90B1, HSPA1A, HSPA1B, HSPA1L, HSPA4, HSPA4L, HSPA5, HSPA8, HSPA9, HSPB1, HSPB2, HSPB3, HSPB8, HSPD1, HSPH1, HUNK, HUWE1, ICAM1, IFNG, IGDCC3, IGDCC4,
IGF1, IGF1R, IGF2, IKBKB, IKBKE, IKBKG, IKZF5, IL10, IL1B, IL2, IL4, IL4I1, IL4R, IL5, IL6, IL6ST, ILF2, ILK, ILKAP, ILRUN, IMMP1L, INA, INAVA, INF2, INS,
INSR, INSRR, INVS, IP6K1, IP6K2, IP6K3, IPMK, IPO7, IPO8, IQGAP1, IRAK1, IRAK2, IRAK3, IRAK4, IRS1, IRS4, ISCU, ISYNA1, ITCH, ITGAM, ITGB5, ITK, ITPKA, ITPKB, ITPKC,
ITSN1, ITSN2, JAK1, JAK2, JAK3, JDP2, JUN, JUNB, JUND, JUP, KANK1, KANK2, KANK3, KANK4, KAT2A, KAT2B, KCNA3, KDM1A, KDM1B, KDM6A, KDM6B, KDR, KEAP1, KHDRBS1, KHDRBS2,
KIDINS220, KIF11, KIF16B, KIF18A, KIF18B, KIF19, KIF5A, KIF5B, KIF5C, KLC2, KLF1, KLF10, KLF11, KLF12, KLF13, KLF14, KLF15, KLF16, KLF17, KLF2, KLF3, KLF4, KLF5, KLF6, KLF7,
KLF8, KLF9, KLHDC1, KLHDC10, KLHDC2, KLHDC9, KLHL20, KLHL24, KLHL29, KPNB1, KRAS, KREMEN1, KREMEN2, KRIT1, KSR1, KSR2, LAMP2, LAMTOR3, LCK, LDHC, LDLR, LEO1, LEP, LGALS4, LIF,
LIM2, LIMCH1, LIMD1, LIMK1, LIMK2, LIMS1, LIMS2, LIMS3, LIMS4, LINS1, LMCD1, LMLN, LMNA, LMNB1, LMNB2, LMNTD1, LMNTD2, LMO7, LONRF2, LPP, LRRK1, LRRK2, LTK, LYN, MACC1,
MAGI1, MAGI2, MAGI3, MAGIX, MAK, MALRD1, MAMDC4, MAOA, MAOB, MAP1S, MAP2K1, MAP2K2, MAP2K3, MAP2K4, MAP2K5, MAP2K6, MAP2K7, MAP3K1, MAP3K10, MAP3K11, MAP3K12, MAP3K13, MAP3K14, MAP3K15, MAP3K19,
MAP3K2, MAP3K20, MAP3K21, MAP3K3, MAP3K4, MAP3K5, MAP3K6, MAP3K7, MAP3K8, MAP3K9, MAPK1, MAPK10, MAPK15, MAPK3, MAPK4, MAPK6, MAPK8, MAPK8IP1, MAPK9, MAPKAP1, MAPKAPK2, MAPKAPK3, MAPKAPK5, MAPKBP1, MAPRE1,
MAPRE2, MAPRE3, MAPT, MATK, MAZ, MBP, MCL1, MCM2, MCM3, MCM4, MCM5, MCM6, MCM7, MCM8, MCM9, MCMDC2, MDK, MDM2, MED26, MEF2A, MEF2B, MEF2C, MEF2D, MEIOSIN, MELK,
MERTK, MEST, MET, METTL14, METTL3, MFAP4, MFGE8, MIB1, MIB2, MIF, MKKS, MKNK1, MKNK2, MKRN2OS, MLKL, MMP14, MMP17, MMP2, MMP25, MMP28, MMP9, MNMIP1, MOK, MOS, MPHOSPH8,
MPPE1, MPPED1, MPPED2, MRAS, MRPL44, MRPS12, MSN, MST1R, MTOR, MTPN, MTREX, MUS81, MUSK, MX1, MYB, MYC, MYCBP2, MYCN, MYD88, MYEF2, MYF6, MYH1, MYH10, MYH11, MYH3,
MYH4, MYH6, MYH7, MYH7B, MYH8, MYH9, MYL12A, MYL12B, MYLK2, MYLK3, MYLK4, MYMK, MYO1G, MYO5A, MYO5B, MYO5C, MYO6, MYO9A, MYO9B, MYOCD, MYOD1, MYOG, MZT2A, MZT2B, NAA15,
NAA16, NACC1, NANOG, NBEAL2, NBR1, NCAM1, NCAM2, NCBP1, NCBP2, NCBP2L, NCF1, NCF4, NCOR2, NEDD4, NEDD4L, NEDD8, NEK1, NEK10, NEK11, NEK2, NEK3, NEK4, NEK5, NEK8, NEK9,
NELFB, NEO1, NES, NET1, NEUROG1, NF1, NF2, NFATC1, NFATC2, NFATC3, NFATC4, NFE2L1, NFE2L2, NFKB1, NFKB2, NFKBIA, NFKBIB, NFKBID, NFKBIE, NFKBIL1, NFKBIZ, NFYA, NGF, NGFR, NIM1K,
NISCH, NKPD1, NKX2-5, NME1, NME1-NME2, NME2, NME3, NME4, NME5, NME6, NME7, NME8, NME9, NOM1, NOS3, NOSIP, NOTCH1, NOX1, NOX3, NOX4, NPDC1, NPPA, NPR1, NPR2, NPR3,
NR3C1, NR4A1, NR4A3, NRARP, NRAS, NRG1, NRG2, NRTN, NSF, NTF3, NTF4, NTRK1, NTRK2, NTRK3, NUDT12, NUP107, NUP153, NUP37, NVL, OBSCN, OGT, OSBPL5, OSBPL8, OSR2, OXNAD1,
PAAF1, PAF1, PAK1, PAK2, PAK3, PAK4, PAK5, PARK7, PASK, PBK, PBRM1, PC, PCBP1, PCBP2, PCBP3, PCBP4, PCID2, PCMT1, PCYT1A, PCYT1B, PCYT2, PDCD10, PDCD4, PDE3A, PDE4A,
PDE4B, PDE4C, PDE4D, PDF, PDGFRA, PDGFRB, PDHB, PDIK1L, PDK1, PDK2, PDK3, PDK4, PDLIM7, PDP1, PDP2, PDPK1, PEA15, PECAM1, PER1, PER2, PER3, PEX1, PEX6, PFDN1, PFDN2,
PFDN4, PFDN5, PFDN6, PFN1, PFN2, PFN4, PGGT1B, PGK1, PGK2, PGR, PGS1, PHACTR1, PHACTR2, PHACTR3, PHACTR4, PHLPP1, PHLPP2, PI3, PI4KA, PI4KB, PIAS1, PIAS2, PIAS3, PIAS4, PICK1,
PIDD1, PIGG, PIH1D1, PIK3C2A, PIK3C2B, PIK3C2G, PIK3C3, PIK3CA, PIK3CB, PIK3CD, PIK3CG, PIKFYVE, PIM1, PIM2, PIM3, PKDCC, PKM, PKMYT1, PKN1, PKN2, PKN3, PLAG1, PLAGL2, PLCB1, PLCB2,
PLCB3, PLCB4, PLCD1, PLCD3, PLCD4, PLCE1, PLCG1, PLCH1, PLCH2, PLCL1, PLCL2, PLCZ1, PLD1, PLD2, PLD6, PLEK, PLEKHA5, PLEKHA7, PLXNB2, PML, PNCK, PNPLA6, PNPLA7, POGZ, POLE2,
POLR1A, POLR2A, POLR2C, POLR3A, POTEE, POTEF, POTEI, POTEJ, POU5F1, PP2D1, PPARG, PPCDC, PPEF1, PPEF2, PPIB, PPIL2, PPIP5K1, PPIP5K2, PPM1A, PPM1B, PPM1D, PPM1E, PPM1F, PPM1G, PPM1K,
PPM1L, PPM1N, PPP1CA, PPP1CB, PPP1CC, PPP1R12A, PPP1R12B, PPP1R12C, PPP1R16A, PPP1R16B, PPP1R27, PPP2CA, PPP2CB, PPP2R1A, PPP2R1B, PPP2R2A, PPP2R2B, PPP2R2C, PPP2R2D, PPP2R5D, PPP3CA, PPP3CB, PPP3CC, PPP3R1, PPP3R2,
PPP4C, PPP4R3A, PPP5C, PPP5D1P, PPP6C, PPTC7, PRDM10, PRDX1, PRDX2, PRDX3, PRDX4, PRDX6, PRICKLE1, PRICKLE2, PRICKLE3, PRICKLE4, PRKAA1, PRKAA2, PRKACA, PRKACB, PRKACG, PRKAG1, PRKAG2, PRKAG3, PRKAR1A,
PRKAR1B, PRKAR2A, PRKAR2B, PRKCA, PRKCD, PRKCE, PRKCH, PRKCI, PRKCQ, PRKCZ, PRKDC, PRKG1, PRKG2, PRKX, PRL, PRP4K, PRPF19, PRPH, PRPS1, PRPS1L1, PRPS2, PRPSAP2, PRR12, PRRG2, PRSS22,
PRTG, PSKH1, PSKH2, PSMC6, PSMD1, PSMD10, PSME4, PSPN, PSTPIP1, PSTPIP2, PTCH1, PTCH2, PTEN, PTGS2, PTK2, PTK2B, PTK6, PTK7, PTPA, PTPDC1, PTPN1, PTPN11, PTPN12, PTPN13, PTPN14,
PTPN18, PTPN2, PTPN20, PTPN21, PTPN22, PTPN23, PTPN3, PTPN4, PTPN5, PTPN6, PTPN7, PTPN9, PTPRA, PTPRB, PTPRC, PTPRD, PTPRE, PTPRF, PTPRG, PTPRH, PTPRJ, PTPRK, PTPRM, PTPRN, PTPRN2,
PTPRO, PTPRQ, PTPRR, PTPRS, PTPRT, PTPRU, PTPRZ1, PUM1, PUM2, PWWP2B, PXN, QKI, RAB11A, RAB11B, RAB12, RAB14, RAB25, RAB2A, RAB2B, RAB39A, RAB39B, RAB42, RAB4A, RAB4B, RABEPK,
RABGEF1, RABGGTB, RABL2A, RABL2B, RAC1, RAC2, RAC3, RACK1, RAD1, RAD51, RAD51B, RAD51C, RAD51D, RAF1, RAI14, RALA, RALB, RALGAPA1, RALGAPA2, RALGPS1, RALGPS2, RALY, RALYL, RANBP2, RAP1A,
RAP1B, RAP1GAP, RAP1GAP2, RAP2A, RAP2B, RAP2C, RAPGEF1, RAPGEF3, RAPGEF4, RARA, RASA1, RASD1, RASD2, RASGEF1B, RASGRF1, RASGRF2, RASGRP1, RASGRP2, RASGRP3, RASGRP4, RASL10A, RASL10B, RASL11A, RASL11B, RASL12,
RAVER1, RBFOX3, RBM3, RBM34, RBMX2, RCAN1, RCN1, RCN3, RDX, RELA, RELB, REM1, REM2, REPIN1, RERG, RERGL, RESP18, RET, RFXANK, RGS19, RGS2, RHBDL3, RHEB, RHEBL1, RHOA,
RHOB, RHOBTB1, RHOBTB2, RHOBTB3, RHOC, RHOD, RHOF, RHOG, RHOH, RHOJ, RHOQ, RHOT1, RHOT2, RHOU, RHOV, RIC8A, RIC8B, RICTOR, RIOK2, RIPK1, RIPK2, RIPK3, RIPK4, RIT1, RIT2,
RNASEL, RND1, RND2, RND3, RNF8, ROCK1, ROCK2, ROR1, ROR2, ROS1, RPAP3, RPS21, RPS6, RPS6KA1, RPS6KA2, RPS6KA3, RPS6KA4, RPS6KA5, RPS6KA6, RPS6KB1, RPS6KB2, RPS6KC1, RPS6KL1, RPTOR, RRAD,
RRAS, RRAS2, RREB1, RTCB, RTKN, RUNX2, RUVBL1, RUVBL2, RXRA, RYK, RYR2, S100A3, S1PR1, SACM1L, SAG, SCAND3, SCEL, SCNN1B, SDHC, SDK2, SEC61B, SELE, SELL, SENP1, SENP3,
SENP5, SENP6, SENP7, SERPINE1, SET, SETSIP, SF3A3, SFN, SGIP1, SGK1, SGK2, SGK3, SGO1, SGSM3, SGTA, SGTB, SH3PXD2A, SH3PXD2B, SHANK1, SHANK2, SHC1, SIAH2, SIPA1, SIPA1L1, SIPA1L2,
SIPA1L3, SIRT1, SKIC2, SKIC3, SKOR1, SKP1, SLC25A19, SLC26A6, SLC26A8, SLC2A10, SLC2A12, SLC2A13, SLC2A2, SLC2A4, SLC2A6, SLC2A8, SLC66A1, SLC66A2, SLC9A1, SLC9A2, SLC9A3, SLC9A4, SLC9A5, SLC9A6, SLC9A7,
SLC9A8, SLC9A9, SLC9B1, SLC9B2, SLC9C1, SLC9C2, SLF1, SLIRP, SLMAP, SMAD1, SMAD2, SMAD3, SMAD4, SMAD5, SMAD6, SMAD7, SMAD9, SMAP1, SMAP2, SMARCA2, SMARCA4, SMARCA5, SMARCB1, SMG1, SMPD2,
SMURF1, SMURF2, SMYD1, SMYD2, SMYD3, SMYD4, SMYD5, SNAI1, SNAI2, SNAPC4, SNCAIP, SNRNP35, SNRNP70, SNX15, SNX33, SOCS1, SOCS3, SOD1, SOD2, SOD3, SOS1, SOS2, SOX1, SOX10, SOX11,
SOX12, SOX13, SOX14, SOX15, SOX17, SOX18, SOX2, SOX21, SOX3, SOX30, SOX4, SOX5, SOX6, SOX7, SOX8, SOX9, SP1, SP2, SP7, SPAST, SPEG, SPTLC1, SPTLC2, SPTLC3, SQSTM1,
SRBD1, SRC, SREBF1, SRF, SRMS, SRPK1, SRPK2, SRPK3, SRRM2, SRSF1, SRSF10, SRSF12, SRSF4, SRSF5, SRSF6, SRSF9, SS18, SSH1, SSH2, SSH3, SSX1, STAT1, STAT2, STAT3, STAT5A,
STAT5B, STIP1, STK11, STK17A, STK17B, STK24, STK25, STK26, STK32A, STK32B, STK32C, STK33, STK35, STK40, STKLD1, STRADA, STUB1, STYX, STYXL1, STYXL2, SUB1, SUGT1, SUMO1, SUMO2, SUMO3,
SUMO4, SUOX, SUPT20H, SUPT3H, SUPT4H1, SUPT5H, SUPT6H, SUV39H1, SYCP1, SYK, SYNGAP1, TAB1, TADA2A, TADA2B, TAGLN, TAGLN2, TANC1, TANC2, TAT, TBC1D20, TBK1, TBX2, TBX3, TCEA1, TCEA2,
TCEA3, TCP1, TEAD1, TEAD2, TEAD3, TEAD4, TEC, TEN1-CDK3, TES, TESC, TESK1, TESK2, TFEC, TGFB1, TGFBR1, TGFBR2, TGM6, TH, THBD, TIA1, TIAL1, TIMM10, TJP1, TLR2, TLR4,
TNF, TNFRSF13C, TNFRSF1A, TNK2, TNKS, TNKS2, TNNI3K, TNS1, TNS2, TNS3, TNS4, TOM1, TOM1L1, TOM1L2, TONSL, TP53, TP63, TPD52L3, TPM1, TPR, TPTE, TPTE2, TRA2A, TRA2B, TRAF4,
TRAF6, TRAP1, TREH, TRIB1, TRIB2, TRIB3, TRIM23, TRIO, TRIP12, TRIP13, TRIP6, TRNAU1AP, TRPA1, TRPM4, TRPS1, TRPV4, TRPV6, TRRAP, TSC2, TSPYL1, TSPYL2, TSPYL4, TSPYL5, TSPYL6, TSSK1B,
TSSK2, TSSK3, TSSK4, TSSK6, TTC31, TTC33, TUBA1A, TUBA1B, TUBA1C, TUBA3C, TUBA3D, TUBA3E, TUBA4A, TUBA8, TUBAL3, TUBB, TUBB1, TUBB2A, TUBB2B, TUBB4A, TUBB4B, TUBB6, TUBB8, TUBB8B, TUBD1,
TUBE1, TUBG1, TUBG2, TUBGCP3, TUBGCP4, TUBGCP6, TUFM, TWIST1, TXK, TXN, TXNDC2, TXNDC8, TYK2, TYRO3, UACA, UBE2A, UBE2B, UBE2C, UBE2D1, UBE2D2, UBE2D3, UBE2D4, UBE2E1, UBE2E2, UBE2E3,
UBE2G1, UBE2I, UBE2J1, UBE2K, UBE2L3, UBE2L6, UBE2N, UBE2O, UBE2R2, UBE2S, UBE2T, UBE2U, UBE2W, UBE2Z, UBE3A, UBE3B, UBE3C, UBR1, UBR5, UBXN7, UHMK1, ULK1, ULK2, ULK3, UMPS,
UQCRC2, USH1G, USP10, USP32, VAPA, VAPB, VARS1, VARS2, VAT1, VBP1, VCAM1, VCL, VCP, VDR, VEGFA, VGF, VIM, VKORC1L1, VRK3, VTA1, WDR13, WDR27, WDR31, WDR38, WDR49,
WDR5, WDR5B, WDR88, WDR90, WEE1, WEE2, WIZ, WNK1, WNT1, WNT2, WNT3A, WNT7A, WSB1, WSB2, WSCD1, WSCD2, WT1, WTIP, WWC1, WWC2, WWC3, WWP1, WWP2, WWTR1, XDH,
XIAP, XPO1, XPO5, XPO6, XRCC1, XRCC3, YAP1, YES1, YME1L1, YWHAB, YWHAE, YWHAG, YWHAH, YWHAQ, YWHAZ, YY1, ZAP70, ZBTB10, ZBTB12, ZBTB14, ZBTB17, ZBTB22, ZBTB24, ZBTB35, ZBTB39,
ZBTB42, ZBTB45, ZBTB48, ZBTB7B, ZBTB9, ZCRB1, ZEB1, ZEB2, ZFP1, ZFP36, ZFP36L1, ZFP36L2, ZFP91, ZFPM2, ZFX, ZKSCAN1, ZMIZ2, ZMYND15, ZNF146, ZNF185, ZNF202, ZNF205, ZNF219, ZNF236, ZNF280A,
ZNF282, ZNF296, ZNF316, ZNF319, ZNF324, ZNF324B, ZNF33A, ZNF358, ZNF384, ZNF408, ZNF446, ZNF469, ZNF490, ZNF512B, ZNF513, ZNF514, ZNF524, ZNF526, ZNF541, ZNF579, ZNF580, ZNF581, ZNF618, ZNF628, ZNF629,
ZNF646, ZNF653, ZNF668, ZNF710, ZNF716, ZNF768, ZNF775, ZNF777, ZNF784, ZNF787, ZNF837, ZNF865, ZNF875, ZXDC, ZYX
